Organism: Homo sapiens
Source: Enrichr library Jensen COMPARTMENTS
Set type: proteins located in a subcellular compartment
Resource: http://compartments.jensenlab.org/

Genes (223):
MISP, RGS20, FNBP1L, WDR43, PDZD4, MYH10, SLC2A1, PHLDB1, SEPTIN9, MPP1, CAPZA3, PLA2G4C, TRAF6, GRK4, LANCL2, OR2C1, GLRX3, FGB, BFSP1, ADD3, CLASP2, ACTR2, BIN2, BSN, EXOC6,
FER, EXOC3L1, PFN1, PRKCZ, ARFIP2, PKD2, SEPTIN12, ARV1, PHLDB2, HAX1, AKAP12, RAI14, SLC4A1, GRM7, WDR81, FMNL1, OOEP, MARCKS, MYRIP, LASP1, AGTRAP, PARD6A, SPTA1, TSC1, HMCN2,
NUCLEOLIN, SEPTIN2, SPRR4, RYR1, ACTB, NEDD4, SPTBN1, PLS1, EXOC6B, PTK2, RASAL3, MYO7A, CLASP1, MKLN1, KRT19, CAPZA2, EXOC5, FGG, SELE, ASPH, ACTN2, DBN1, EXOC8, UTRN, EEF1A1,
COBL, TRIP10, FLNB, CAP1, MYADM, PARD3, FERMT2, HMCN1, ACTN4, MYO6, RIC8B, PLEKHH2, AXIN1, CRIP2, EXOC3L2, KNCN, NOS2, FAM110C, NF2, HAMP, TRAF2, STXBP6, FGA, PFN4, SPTB,
SPTBN2, MAEA, TMOD1, FLNA, TCHP, MYZAP, CLIC5, CAPN2, CD302, FNBP1, AKAP13, FRY, C2CD5, AKT2, EPB41L2, GYS2, EXOC7, FMN2, PDLIM2, TPM4, ITPR2, WASL, PXN, MTSS2, FGFR2,
RHOA, EXOC3L4, PAFAH1B1, EPB41, MYO10, PTK2B, GM2A, DSTN, MED28, INSC, STOX1, CTTN, STIM1, KCNC3, FBLIM1, SEPTIN6, ASTN2, EPS8, ARF6, SPIRE1, SPTBN4, MELK, MYO9B, EXOC1, NUMA1,
EPB42, LLGL1, EZR, MLPH, PRKD1, CORO1A, GIPC1, DLG4, FABP1, SPTBN5, STIMATE, GYPC, EXOC4, USP2, DLC1, PCLO, COL10A1, BFSP2, FRYL, PARD6B, NLRP5, EXOC2, SPINK5, DST, VCL,
RGS19, MYH9, SPTAN1, NDFIP1, TRPV4, LLGL2, ARHGEF7, MAPRE1, CAV1, CYTIP, DMTN, RDX, MOBP, POTEF, SPIRE2, HFE, SEPTIN5, MYO5B, DBNL, PSEN2, CABP1, CNKSR1, FGF1, AXIN2, OSBPL8,
ANXA2, MYO1A, GSN, TRPC4, EXOC3, SHROOM4, ARHGAP32, SCIN, NRBP1, CTNNB1, TNFAIP2, ANLN, CCN2, SNCA, ERMN, TLE6, SEPTIN7, KDF1, CAP2, NSMF, LAMC2, GPSM2, NEDD9

Set: Cell cortex
